protein localization to cilium (GO:0061512)
Caenorhabditis elegans, WormEnrichr library GO Biological Process AutoRIF

Set type: genes linked to the term through PubMed papers that mention both

Genes (69):
- ajm-1 (Apical junction molecule;Apical junction molecule ajm-1)
- atp-2 (ATP synthase subunit beta, mitochondrial)
- ccpp-1 (Cytosolic carboxypeptidase 1)
- che-11 (WD_REPEATS_REGION domain-containing protein)
- che-12 (Crescerin-like protein che-12)
- che-13 (Intraflagellar transport protein che-13)
- che-2 (WD_REPEATS_REGION domain-containing protein)
- che-3 (Cytoplasmic dynein 2 heavy chain 1)
- cil-7 (CILiary localization)
- clic-1 (Clathrin light chain)
- cup-5 (Polycystin cation channel PKD1/PKD2 domain-containing protein)
- cwp-5 (Coexpressed With Polycystins)
- daf-10 (Intraflagellar transport protein 122 homolog)
- daf-11 (Receptor-type guanylate cyclase daf-11;guanylate cyclase)
- daf-16 (Forkhead box protein O)
- daf-19 (RFX-like transcription factor daf-19)
- daf-2 (Insulin-like receptor subunit beta;Protein kinase domain-containing protein;receptor protein-tyrosine kinase)
- daf-25 (Dauer abnormal formation protein 25)
- daf-6 (SSD domain-containing protein)
- daf-7 (Dauer larva development regulatory growth factor daf-7)
- dli-1 (Dynein light intermediate chain)
- dyf-1 (Tetratricopeptide repeat protein 30 homolog)
- dyf-11 (TRAF3-interacting protein 1)
- dyf-13 (Intraflagellar transport protein 56 homolog)
- dyf-18 (Protein kinase domain-containing protein)
- dyf-19 (Fas-binding factor 1 C-terminal domain-containing protein)
- dyf-3 (Clusterin-associated protein 1 homolog)
- dyf-5 (Serine/threonine-protein kinase dyf-5)
- dyn-1 (Dynamin)
- egl-3 (Neuroendocrine convertase 2)
- egl-4 (cGMP-dependent protein kinase;cGMP-dependent protein kinase egl-4)
- F46C5.9 (WD_REPEATS_REGION domain-containing protein)
- fbf-1 (Fem-3 mRNA-binding factor 1)
- gcy-12 (Receptor-type guanylate cyclase gcy-12)
- gpa-13 (Guanine nucleotide-binding protein alpha-13 subunit)
- gpa-2 (Guanine nucleotide-binding protein alpha-2 subunit)
- gpa-3 (Guanine nucleotide-binding protein alpha-3 subunit)
- gpa-5 (Guanine nucleotide-binding protein alpha-5 subunit)
- gpa-6 (Guanine nucleotide-binding protein alpha-6 subunit)
- gsk-3 (Glycogen synthase kinase-3)
- ifta-1 (Anaphase-promoting complex subunit 4-like WD40 domain-containing protein)
- ifta-2 (Intraflagellar transport associated protein 2)
- inpp-5K (Inositol polyphosphate 5-phosphatase)
- jamp-1 (JNK1/MAPK8-associated membrane protein homolog)
- klp-6 (Kinesin-like protein)
- lov-1 (Location of vulva defective 1)
- nekl-1 (non-specific serine/threonine protein kinase)
- ocr-2 (Ion transport domain-containing protein)
- odr-1 (guanylate cyclase)
- odr-10 (Serpentine receptor class r-10)
- odr-3 (Guanine nucleotide-binding protein alpha-17 subunit)
- odr-4 (Odorant response abnormal protein 4)
- odr-8 (Ufm1-specific protease)
- osm-12 (BBSome complex member bbs-7)
- osm-3 (Osmotic avoidance abnormal protein 3)
- osm-5 (Intraflagellar transport protein 88 homolog)
- osm-6 (Intraflagellar transport protein 52 C-terminal domain-containing protein)
- osm-9 (Ion transport domain-containing protein)
- pkd-2 (Polycystin-2)
- ptl-1 (Microtubule-associated protein)
- rab-5 (small monomeric GTPase)
- tax-2 (Cyclic nucleotide-binding domain-containing protein)
- tax-4 (Cyclic nucleotide-gated channel)
- tax-6 (Serine/threonine-protein phosphatase 2B catalytic subunit)
- ttll-11 (Tubulin polyglutamylase ttll-11)
- tub-1 (Tubby protein homolog 1)
- unc-101 (AP-1 complex subunit mu-1-I;MHD domain-containing protein)
- unc-104 (Kinesin-like protein unc-104)
- xbx-1 (Cytoplasmic dynein 2 light intermediate chain 1)
